Organism: Aspergillus nidulans FGSC A4
Source: Gene Ontology annotations
Aspect: biological process
Evidence codes: IEA electronic annotation

Genes annotated directly (3):
- ANIA_08874 (dynamin-related GTPase DNM1): involved in, IEA
- gem1 (ERMES complex Ca(2+)-binding regulatory GTPase GEM1): involved in, IEA
- ANIA_01093 (dynamin-related GTPase MGM1): involved in, IEA

GO term: heme transport
The directed movement of heme, any compound of iron complexed in a porphyrin (tetrapyrrole) ring, into, out of or within a cell, or between cells, by means of some agent such as a transporter or pore.
Identifier: GO:0015886
Synonyms: haem transport
Parent terms: is a nitrogen compound transport; is a iron coordination entity transport
